short-chain fatty acid transmembrane transport
Homo sapiens, Gene Ontology annotations

The directed movement of short-chain fatty acids into a cell or organelle. A short-chain fatty acid has an aliphatic tail containing fewer than 6 carbons.

Identifier: GO:0015913
Synonyms: short-chain fatty acid uptake
Parent terms: is a short-chain fatty acid transport; is a fatty acid transmembrane transport
Child terms with annotated genes: propanoate transmembrane transport (1)
Aspect: biological process
Evidence codes: IDA direct assay

Genes annotated directly (1):
- SLC22A9 (solute carrier family 22 member 9): involved in, IDA PMID:17393504

Further genes annotated to more specific terms (1):
- SLC5A8 (solute carrier family 5 member 8)
